Loxosceles boneti: curated Gene Ontology annotations
Source: UniProt-GOA
Evidence codes: EXP inferred from experiment; NAS non-traceable author statement

extracellular region (cellular component, GO:0005576)
- P0C2K0 (Dermonecrotic toxin LbSicTox-alphaIB1b): located in, EXP PMID:15450925
- Q5YD76 (Dermonecrotic toxin LbSicTox-betaIA1a): located in, EXP PMID:15450925
- Q5YD77 (Dermonecrotic toxin LbSicTox-alphaIB1a): located in, EXP PMID:15450925

sphingomyelin phosphodiesterase D activity (molecular function, GO:0050290)
- Q5YD76: NOT enables, NAS PMID:15450925
